microRNA set: P-type sodium:potassium-exchanging transporter activity involved in regulation of cardiac muscle cell membrane potential (GO:0086037)
Species: Mus musculus
Database: miEAA, GO Annotations indirect mature

microRNAs (1):
mmu-miR-7b-5p
